# Candidiasis, Familial, 8

Organism: Homo sapiens
Source: Rat Genome Database disease ontology annotations
Evidence codes: IAGP association of genotype and phenotype

Genes annotated directly (1):
- TRAF3IP2 (TRAF3 interacting protein 2): susceptibility, IAGP from OMIM

Identifier: DOID:9003552
Synonyms: CANDF8
Parent terms: is a chronic mucocutaneous candidiasis
